Organism: Rattus norvegicus
Source: Rat Genome Database disease ontology annotations
Evidence codes: ISO sequence orthology

Genes annotated directly (1):
- C1galt1c1 (C1GALT1-specific chaperone 1): ISO from OMIM; ISO from ClinVar PMID:25741868

Disease: HEMOLYTIC UREMIC SYNDROME, ATYPICAL, 8, WITH RHIZOMELIC SHORT STATURE
This disease is an X-linked disorder with variable onset and manifestations. Features of atypical hemolytic uremic syndrome (aHUS) include acute renal dysfunction with proteinuria, thrombotic microangiopathy, anemia, thrombocytopenia, increased serum lactate dehydrogenase (LDH), and schistocytes on peripheral blood smear. Affected individuals also have short stature with short limbs. Treatment with C5 inhibitors results in improvement of renal function.
Identifier: DOID:9002623
Synonyms: AHUS8; atypical hemolytic uremic syndrome-8 with rhizomelic short stature
Parent terms: is a atypical hemolytic-uremic syndrome
